# SNAI2 human tf ARCHS4 coexpression

Organism: Homo sapiens
Source: Enrichr library ARCHS4 TFs Coexp
Set type: genes whose expression correlates most with the named gene across public RNA-seq samples
Resource: http://amp.pharm.mssm.edu/archs4

Genes (299):
PHLDA3, TEAD3, GAS6, LMNA, P4HA2, KDELR2, PARVA, WNT5A, EDNRA, LAMB1, SPARC, EMILIN1, ITGA3, POSTN, ANGPTL2, PAMR1, ADAMTSL1, CD109, GPX8, RAI14, RRBP1, PALLD, COL16A1, CNOT12, P3H1,
CD248, ITGBL1, ARSJ, SEPTIN10, HTRA1, TRAM2, FOXD1, ZNF469, CALD1, RBMS2, COL15A1, GPC1, KDELR3, C11orf24, MYO1C, DDR2, GJB3, LTBP1, MEDAG, IKBIP, UACA, SEMA5A, FERMT2, FGFBP1, IGFBP7,
ACTA2, LOX, COL12A1, GLT8D2, HEG1, SGCD, ANXA2, MFAP4, CLIC4, COPZ2, ITGB5, ANXA8L1, LAMA3, SSR3, PDLIM7, ITGB1, PTGFRN, SOCS5, EXT2, COL7A1, PRRX1, MYL9, CTHRC1, KANK2, COL8A1,
PCDH18, FKBP9, BDKRB2, MRGPRF, LIMA1, TIMP2, GREM1, PPIC, CSPG4, COL17A1, ALDH1L2, EPS8, RAB11FIP5, MMP14, FOXF2, LRP1, TWIST2, CCDC3, MARVELD1, OLFML2A, PCOLCE, ANTXR1, SLC39A7, PLOD1, ITGAV,
ARSI, MMP2, FSTL3, WIPI1, MYO1B, COL3A1, ABL1, BCAR3, MYH9, ITGA1, COL5A1, TPM4, RHOC, PTHLH, RECK, GAS1, SH3BP4, LRRC15, FSTL1, COL1A2, FNDC3B, COL4A2, DAB2, HTRA3, FKBP10,
CHSY3, LAMC1, INHBA, SHC1, OSMR, GALNT5, SNX33, ATP2B4, RCN1, CHPF, CCND1, LAPTM4A, TAX1BP3, LOXL2, LRRC32, ADAM33, NID2, LTBP2, YAP1, LOXL1, SCARF2, TGFB1I1, ITGA11, RRAS, CALU,
ARHGEF17, TWSG1, EFEMP2, COL1A1, ANXA5, CYGB, KRT5, ANXA8, SEC24D, RARG, LPAR1, CCN2, FN1, MYLK, THBS1, CREB3L1, PXDC1, CHST3, FZD6, CRIM1, SMTN, ITPRIPL2, PDGFRA, LAMB2, AMOTL1,
SH3PXD2A, DLC1, PCDHGA12, CYBRD1, FBLN5, SLIT3, CAV1, CDH11, PTPN14, MICAL2, PTK7, FBLN2, ISLR, QSOX1, BNC1, DCN, HEYL, FAT1, FOXL1, CAPN2, WNT5B, ADAMTS2, EVC, TMEM119, SULF1,
CCN4, STARD13, CCN1, MYOF, COL5A2, NT5E, NFATC4, IL1R1, MRC2, DOCK1, TBX3, HDLBP, CAV2, NBL1, SFN, KIRREL1, SSC5D, TBX18, SERPINH1, FBN1, ADAMTS12, ACTN1, CYTH3, COL6A3, FOXF1,
MXRA8, IRS1, CRTAP, COL6A1, LAMA4, EHD2, PLXNA1, DKK3, SERPINB5, VEGFC, NDST1, PTPRK, ITGA5, SRPX, SYDE1, TWIST1, SPATS2L, CLMP, MFAP5, FOXC2, COL6A2, P3H3, BNC2, VASN, CCDC80,
TGFBI, FAM114A1, COL14A1, MXRA5, IL6ST, POFUT2, THBS2, GLIS1, AFAP1, SEC61A1, SEPTIN11, VCL, NRG1, TEAD1, TNS4, BMP1, OSR2, RAB23, ADGRA2, PALM2AKAP2, SLC38A2, FBLIM1, COL4A1, TAGLN, LAMB3,
CD151, AC090094.1, CKAP4, PLOD3, GNG12, RAB34, PXDN, RCN3, EXT1, ADAM9, SH3PXD2B, LGALS1, NIBAN2, CAVIN1, IGFBP4, BGN, TUBB6, NID1, ADAMTS1, KRT14, FRMD6, LAYN, AMOTL2, EVA1A
